Organism: Rattus norvegicus
Source: Rat Genome Database disease ontology annotations
Evidence codes: ISO sequence orthology

Genes annotated directly (1):
- Sik3 (SIK family kinase 3): ISO from OMIM; ISO from ClinVar PMID:25741868

Disease: Spondyloepimetaphyseal Dysplasia, Krakow Type
Identifier: DOID:9000975
Synonyms: IMMUNOOSSEOUS DYSPLASIA, KRAKOW TYPE; SEMDK; SIK3-RELATED CONDITION
Parent terms: is a spondyloepimetaphyseal dysplasia
